# GO0031123 rna 3 end processing

Organism: Mus musculus
Source: miEAA, miRWalk GO mature

microRNAs (12):
mmu-let-7a-5p, mmu-miR-17-5p, mmu-miR-149-5p, mmu-miR-425-5p, mmu-let-7c-5p, mmu-miR-340-5p, mmu-miR-30e-5p, mmu-miR-190a-5p, mmu-miR-125b-5p, mmu-miR-9-5p, mmu-miR-301b-3p, mmu-miR-758-3p
